Phenotype: Lumbar hypertrichosis
Species: Homo sapiens
Database: Human Phenotype Ontology gene annotations
Description: Excessive, increased hair growth located in the lumbar region.
Identifier: HP:0011913
Parent terms: is a Hypertrichosis

Genes with this phenotype in their diseases (2):
- UBE2A (ubiquitin conjugating enzyme E2 A): X-linked intellectual disability, Nascimento type (ORPHA:163956, occasional)
- SMPD4 (sphingomyelin phosphodiesterase 4): neurodevelopmental disorder with microcephaly, arthrogryposis, and structural brain anomalies (OMIM:618622, 1/21)
